# tyrosine transport

Organism: Homo sapiens
Source: Gene Ontology annotations
Aspect: biological process
Evidence codes: IDA direct assay; IEA electronic annotation

The directed movement of tyrosine, 2-amino-3-(4-hydroxyphenyl)propanoic acid, into, out of or within a cell, or between cells, by means of some agent such as a transporter or pore.

Genes annotated directly (4):
- SLC16A10 (solute carrier family 16 member 10): involved in, IEA
- SLC7A5 (solute carrier family 7 member 5): involved in, IDA PMID:11557028; IDA PMID:11564694; IDA PMID:18262359
- SLC3A2 (solute carrier family 3 member 2): involved in, IDA PMID:11557028; IDA PMID:11564694
- SLCO3A1 (solute carrier organic anion transporter family member 3A1): involved in, IDA PMID:39206635

Identifier: GO:0015828
Parent terms: is a aromatic amino acid transport; is a L-amino acid transport
